Tshz2 (teashirt zinc finger family member 2)
Mus musculus, DoRothEA, low-confidence levels D and E

Confidence scale: A (highest, curated) to E (lowest, predicted from motifs or co-expression)

Confidence E, positive mode of regulation (561):
Plxnc1, Nav1, Adam33, Gbp2, Plekha2, Txlnb, Mgp, Cmtm3, Gimap5, Sh3pxd2a, Cfap96, Mid1, Dock10, Sfrp1, Socs5, Ptn, Nova1, Eda, Ston1, Bicc1, Samd9l, H2-Q5, Lpcat2, Ackr1, Frmpd3,
H2-T13, Fnbp1l, Arhgap22, Trank1, She, Dkk3, Sectm1a, Kif3c, Fst, Npas3, Jam2, Diaph2, Ccser1, Fgf10, Zfp647, Vwa5a, Hic1, Cgas, Flt4, Pid1, Btg1, Entpd1, Zeb2, Cadm3, Gabbr1,
Fbln1, Hoxb2, Serpini1, Pnma2, Pak3, Prickle1, Ppfibp1, Vegfc, Cxcl12, Gimap3, Phactr1, Cpne8, Igf1, Loxl3, Slc17a7, Nlrp1a, Sncaip, Chic1, Stat6, Mmp17, Chrd, Nynrin, Apol9a, Cpt1c, Ifi214,
C1s2, Bst2, Twist1, Pla2r1, Lpar1, Apol6, Sirpb1b, Pigs, Ptges, Ptprn2, Dock6, Olfml1, Tll1, Prrg3, Tmem45a, Cd200, Nbl1, Ldb2, Sned1, Prr5l, Ncoa7, Sting1, Glt8d2, Trim30c, Septin6,
Ksr1, Cyria, Sgce, Pdgfrl, C1s1, Wwtr1, Sirpb1a, Arl10, Prrx2, Dcn, Etv1, Gpr162, Tmem100, Tead2, Stambpl1, Sirpa, Shank1, Dll4, Dok5, Bend6, D630003M21Rik, Tshz3, Cacna2d3, Osr2, Sulf2,
Cdk6, Ank2, Aida, Emilin2, Cd34, Nlrp1b, Zcchc24, Cpxm2, Stmn3, Arid5b, Dtwd1, Cfi, Ppp1r3g, Pthlh, Reck, Serpine2, Setd7, Katnbl1, Ccnd2, Bdkrb2, Elk4, Hoxd9, Stk32b, Fbxo17, Slc16a2,
Ebf2, Gdf1, Nr2f2, Adamts10, Stxbp1, Pknox2, Tmem200c, Myo1b, Lca5, Sv2b, Sptbn1, Kcne4, Sh3kbp1, Slc35g2, Cpq, Gnb5, Clec1a, Rcn3, Crlf3, Maf, Mrc2, Tceal7, Plbd1, Plxdc1, Rasgrf2,
Mlkl, Rnf144a, P3h1, C2cd2, Islr, Trim46, P2rx7, Eeig2, Tmem243, Gfra1, Parp9, Osbpl10, Bdkrb1, Tnfaip2, Cep112, Sema6a, Vegfd, Tacr1, Gpx8, Arhgef3, C2, Ddr2, Ptpra, Plscr4, Ccdc80,
Poglut2, Nfia, Thbs2, Ciita, Sel1l3, Nox4, Vash2, Stat4, Sp100, Rarres1, Slco3a1, Vcan, Slc43a3, Plekhg1, Il17rd, Slc9a9, Igfbp3, Igf2, Dpysl3, Ppm1m, Ltbp3, Mpzl1, Fstl1, Clstn2, Dennd2a,
Ly96, Elk3, St8sia4, Glis3, Robo3, Osmr, Rtn4rl2, Trim30d, Ankrd6, Galnt16, Oaf, Apol11b, Dzip1, Mcc, Sdc2, Arsj, Abcd4, Man1c1, Flt3l, Sema4c, Dpysl2, Sfrp2, Mmp2, Atp2b4, Ssbp2,
P3h3, Tmem273, Pear1, Mdga1, Efemp1, Abi3bp, Il33, Cers5, Atp8b4, Morc4, Tmod2, Gpr26, Skap2, Pced1a, Zbtb10, Tcf4, Arhgap15, Fam171b, Nrp2, Kcnk2, Lrrn2, Chst9, Lepr, Ngfr, Fgf7,
Ptger4, Brsk1, St6galnac6, Hmcn1, Cbfa2t3, C1rb, Tmem45a2, Trim12c, Mcub, Frmd6, Slc16a4, Nrn1, Xpnpep2, Apol11a, C3, Rnf130, Cdh13, Ctsk, Gypc, Xaf1, Ptgfrn, Arap2, Fam43b, Ndrg1, Fas,
Ecm2, Tcf7, Plcb1, Sfrp4, Cxcl14, Hoxc4, Dnm3, Tmem98, Abcc9, Slc10a6, Adgra2, Rbms1, Gna14, Podn, Ttc39c, Kcnd2, Tmem221, Prkca, Sectm1b, Sirpb1c, Zfpm2, Maml2, Moxd1, Sp110, Mmp16,
Trim5, Tenm4, Rbms3, Rhbdl3, D430019H16Rik, Crabp2, Mfap4, Cd40, C7, Aebp1, Ahr, Grem1, Kcnt2, Srgap2, Ebf1, Tro, Tulp3, Ttbk2, Thsd7a, Crmp1, Ogn, Lum, Tmem176a, Itgb1bp1, Tvp23a,
Dact1, Septin8, Dpyd, Nr2f1, Tmem255a, Piezo2, Cldn11, Depp1, Adamtsl3, Igfbp7, Nfib, Ube2l6, Nlgn2, Ssc5d, Oaz2, Gpnmb, Procr, Pdgfra, Cacnb4, Alpk1, Nfasc, Lvrn, Plppr4, Rasa2, Rapgef3,
Prcp, Mctp1, Tgfb3, Tmem176b, Phf24, Spry1, Fap, Steap2, Helb, Smad3, Snx33, Tbc1d19, Prox1, Vim, Ypel4, Syne3, C1ra, Igdcc4, Kctd17, Lgals3, Pcdhb22, Tnxb, Col28a1, Slc16a14, Htra3,
Fam107b, Atp1b2, Lhfpl2, Slc35f2, Layn, Abca8b, Abi2, Fam20a, Taldo1, Tnfsf13b, Marcks, Tmem200a, Ralgps2, Cachd1, Epb41l2, Sulf1, Tiam1, Lpar6, Fbxl7, Hoxb4, Colec12, Boc, Pi16, Tub, Chodl,
Htra1, Evc2, Ntm, Dipk2b, Cdh11, Ly9, Glis2, Cers1, Kazn, AW551984, Col6a2, Fkbp10, Mims2, Ark2c, Hycc1, Palm, Meox2, Gbp2b, Fli1, Samd5, Col12a1, Zfp286, Cyp7b1, Arl15, N4bp2l1,
Vat1, Lhfp, Prrx1, Egflam, Sv2a, Rin2, Tbx18, Cybrd1, Inpp5d, Flrt2, Zfp521, Stom, Cxcl16, Dock4, Ttc28, Pdgfrb, Pcdh18, Ltbp4, Rarres2, Gng11, Psd3, Spred1, Unc5c, Apol10a, Nab1,
Insrr, Trim12a, Trim30a, Plod2, Nr5a2, Zfp36l1, Plagl1, Cnrip1, Cpne5, Ifi208, Cnppd1, Tbx19, Zmat3, Nt5e, Srrm3, Pla2g4a, Cd81, Plekhh2, Antxr1, Hgf, Rgs11, Lxn, Fam234b, Cygb, B3galnt1,
Atp10d, Rhoj, Vcam1, Pamr1, Casp1, Pde10a, Bace2, Arhgef10, Ifi213, Ca5b, Cdc42ep5, Clstn3, Thsd1, Runx2, Plxdc2, Prdm8, Eef1akmt3, Sema5a, Rspo3, Gxylt2, Acss3, Trps1, Fgf14, C1rl, Lrrc55,
Lrrn4cl, Ankrd29, Nrxn2, Camk2n1, Timp2, Cd247, Qki, Gria1, Lsamp, Dok6, Rab3il1, Abca9, Gpr155, C1qtnf3, Lrfn5, Slc2a10, Plcb4, BC049715, Spaca6, Lrrc4c, Nrp1, Hoxb3, Pde1a, Gem, Opcml,
Add3, Itm2a, Apol10b, Tusc3, Epha3, Slc22a17, Tnnt3, Add2, Apol9b, Tpst1, Cgref1
